IRX1 (iroquois homeobox 1)
Homo sapiens, ChEA3 tissue library, brain

Content: genes co-expressed with the factor in samples of this tissue

Co-expressed genes (300):
RPS13, RGMA, CTB-63M22.1, RPL22, NOP53, RPL10A, RPL12, RPS2, RPL11, RPL36, RPL13, YBX1, RPL18, RPS21, RPL28, RPS17, RPLP2, CRABP2, AC016739.2, RPS16, RPS8, IGDCC3, RPSA, RPL7A, RPL35,
RPL38, MARCKSL1, NACA, IRX3, RP11-864N7.2, RANBP1, RPL13A, RPL27, RPL17, SMARCA4, RPS20, RP11-36C20.1, RPL35A, AC018738.2, RPL32, RPL37, RPS6, HES5, FAU, DTX4, RPS23, RP11-621K7.1, RPL30, RPL17-C18orf32, H3-3A,
RPL24, BTF3, RPL6, ZNF90, AC010970.2, RPS15, RPS24, HES4, IRX2, LRRC75A, PCBP2, RPLP0P2, RPL14, PCDH8, FAM110A, RP11-452G18.2, RPS25, RPL19, RPL37A, RPL31, AC090498.1, RPL3P4, ANP32B, RACK1, RPS29,
ILF3, PABPN1, RPS28, PCBP1, SNRPF, RPS10, RPL26, RPS26, RPS19, RPL5P3, RPL23, NKX1-1, RPS7, RP1-199H16.6, CTD-2335O3.2, RPL18A, EIF3F, RPS18, IRX5, RPL39P31, RPS12, MACROH2A2, RPS28P7, UBA52, DEFB133,
NACA4P, TMA7, SOX3, IGF2BP1, HNRNPM, RPS27, ECI1, PDCD5, RP11-170L3.2, HNRNPD, FBL, ZNF428, DEFA9P, NME2, CSNK1E, MEX3A, RPL4, HOXC4, SLC25A3, ACKR3, PHB2, DPYSL4, SRSF9, PABPC1, HMGN1,
MSI1, RCOR2, DDAH2, SMARCD1, RPL23A, TKT, RP11-234N17.1, ZFP36L1, TSPAN18, RPL36A, RP11-349G13.2, STAB1, AC006386.1, AC012005.1, GATC, RPLP1, LSM4, UGT1A9, MED15P4, RPS5, NACA2, UGT2B24P, UBE2I, COX5A, CBX1,
SOX2, POU3F2, CYP2A7P1, DEFB4B, AC107983.4, HNRNPAB, RP11-475C16.1, NCOR1P3, EEF1A1P40, RP11-449D8.3, BAGE5, RAD9A, CENPV, TCF3, AC073850.6, MIDN, HOXB2, CYP46A4P, ANKRD19P, AC006022.4, RP11-11A9.1, GADD45GIP1, RPS14, OR7L1P, MTND5P34,
OR51A9P, RP11-121C1.1, RP11-160C18.4, UGT2B25P, NSUN5P2, UGT1A13P, AC000089.3, FAM90A22, TUBB2B, GRPEL2P3, RP11-149P14.1, CSTP2, RP11-182J1.11, OR7H2P, H1-10, DPYSL5, RP11-421B23.2, RP11-11A9.2, RP6-29D12.2, RP13-766D20.1, RPL23AP42, RP11-1267H10.4, CTD-2151L9.2, AC074033.1, NPAP1P7,
RP11-464I4.1, CHEK2P5, IGHV3OR16-6, RPL31P13, TRBV24OR9-2, HOXB3, MRPS35P2, TRBV23OR9-2, CTD-2287O16.1, CTD-2526A2.5, COX7C, RP11-213L8.1, RP11-290O12.1, RP5-866L20.2, SNRPCP18, RP11-302I18.1, NDUFS6, CYP4A44P, RP5-824H1.1, IGLVIV-65, CTC-788C1.2, CYP2C60P, BOLA3P2, RP11-535E8.2, ARAFP1,
NDUFA5P8, RP11-369K17.2, NDUFC2-KCTD14, CCND3P2, FAM231C, DEFA10P, RP11-314A20.1, RP11-507A3.1, PPP1R26P5, AC005042.3, RP11-448N11.1, RP11-779O18.4, LOC102724594, BORCS8P1, TRBV22OR9-2, OR5G3, RPL36A-HNRNPH2, RP11-292K15.1, RP13-228J13.9, KRTAP4-6, ATP5MG, RP11-1281K21.9, GCSH, SLC25A6, RP11-50B3.1,
RP1-225L15.1, RP11-167P23.2, HYAL6P, RP11-93O14.1, RP11-393K12.4, CHD4, TRAPPC2P4, RPL23AP76, RP11-678B3.1, IGLV3-7, USP9YP33, RPS17P17, RP11-500M10.1, RP13-359K18.1, CCR12P, RPS4X, RP11-575M4.1, RP11-52M17.1, TOMM22P2, TRBV25OR9-2, RP11-324E6.4, RPL22P5, RP11-225B17.1, SNRPGP19, LA16C-2F2.5,
RP11-1324A7.2, PTMAP6, OR4A11P, RP11-143N13.4, AP000350.8, RP11-228O6.2, RP11-499P1.1, TRGV11, RP11-18O11.2, SLC25A1P4, FTLP18, RP1-232L22__A.1, RP11-541G7.4, FCF1P9, KRTAP23-1, OR7E130P, RP11-639F1.1, RP11-406A20.5, PRR20FP, RP5-1014O16.9, IGLJ6, RP11-618I10.3, SMCO4P1, RP11-338I24.1, RP11-22K10.1
